# lymphocyte homeostasis

Organism: Mus musculus
Source: Gene Ontology annotations
Aspect: biological process
Evidence codes: IBA biological aspect of ancestor; IGI genetic interaction; IMP mutant phenotype; TAS traceable author statement

The process of regulating the proliferation and elimination of lymphocytes such that the total number of lymphocytes within a whole or part of an organism is stable over time in the absence of an outside stimulus.

Genes annotated directly (18):
- Tnfrsf17 (tumor necrosis factor receptor superfamily, member 17): acts upstream of or within, IMP PMID:14707116
- Sos2 (SOS Ras/Rho guanine nucleotide exchange factor 2): acts upstream of or within, IGI with Sos1 PMID:24043312
- Pacs1 (phosphofurin acidic cluster sorting protein 1): involved in, IMP PMID:33630350
- Skil (SKI-like proto-oncogene): acts upstream of or within, IMP PMID:10811619
- Bcl2l11 (BCL2 like 11): acts upstream of or within, IGI with Bcl2 PMID:11709185; IMP PMID:11709185; IGI with Bcl2 PMID:15818405
- Ahr (aryl-hydrocarbon receptor): involved in, TAS PMID:15681594; IMP PMID:7732381
- Foxn1 (forkhead box N1): acts upstream of or within, IMP PMID:22072979
- Spta1 (spectrin alpha, erythrocytic 1): acts upstream of or within, IMP PMID:1934076
- Tnfsf13b (tumor necrosis factor (ligand) superfamily, member 13b): involved in, IBA
- Bbip1 (BBSome interacting protein 1): acts upstream of or within, IMP PMID:27687499
- Wdr37 (WD repeat domain 37): involved in, IMP PMID:33630350
- Lat (linker for activation of T cells): acts upstream of or within, IMP PMID:23776175
- Slc40a1 (solute carrier family 40 (iron-regulated transporter), member 1): acts upstream of or within, IMP PMID:15888661
- Sos1 (SOS Ras/Rac guanine nucleotide exchange factor 1): acts upstream of or within, IGI with Sos2 PMID:24043312
- Bcl2 (B cell leukemia/lymphoma 2): acts upstream of or within, IGI with Bcl2l11 PMID:11709185; IMP PMID:11709185; IGI with Bcl2l11 PMID:15818405; IMP (occurs in blood) PMID:8170972; 3 more
- Spns2 (SPNS lysolipid transporter 2, sphingosine-1-phosphate): acts upstream of or within, IMP PMID:23180825
- Tnfsf13 (tumor necrosis factor (ligand) superfamily, member 13): involved in, IBA
- Bbs4 (Bardet-Biedl syndrome 4): acts upstream of or within, IMP PMID:27687499

Further genes annotated to more specific terms (61):
- Abl1 (Abl proto-oncogene 1, non-receptor tyrosine kinase)
- Aim2 (absent in melanoma 2)
- Akt1 (Akt serine/threonine kinase 1)
- Bak1 (BCL2-antagonist/killer 1)
- Bax (BCL2-associated X protein)
- Bcl2a1a (B cell leukemia/lymphoma 2 related protein A1a)
- Caml (calcium modulating ligand)
- Casp3 (caspase 3)
- Ccnb2 (cyclin B2)
- Cd101 (CD101 antigen)
- Chst3 (carbohydrate sulfotransferase 3)
- Coro1a (coronin, actin binding protein 1A)
- Dnaja3 (DnaJ heat shock protein family (Hsp40) member A3)
- Dock10 (dedicator of cytokinesis 10)
- Dock11 (dedicator of cytokinesis 11)
- Enpp1 (ectonucleotide pyrophosphatase/phosphodiesterase 1)
- Fadd (Fas associated via death domain)
- Fas (Fas cell surface death receptor)
- Foxp3 (forkhead box P3)
- Gapt (Grb2-binding adaptor, transmembrane)
- Gimap3 (GTPase, IMAP family member 3)
- Gimap5 (GTPase, IMAP family member 5)
- Gpr15lg (G protein coupled receptor 15 ligand)
- Gpr174 (G protein-coupled receptor 174)
- Hif1a (hypoxia inducible factor 1, alpha subunit)
- Ikbkb (inhibitor of kappaB kinase beta)
- Ikbkg (inhibitor of kappaB kinase gamma)
- Il2ra (interleukin 2 receptor, alpha chain)
- Jak3 (Janus kinase 3)
- Lgals2 (lectin, galactose-binding, soluble 2)
- Lyn (Lyn proto-oncogene, Src family tyrosine kinase)
- Mef2c (myocyte enhancer factor 2C)
- Nckap1l (NCK associated protein 1 like)
- P2rx7 (purinergic receptor P2X, ligand-gated ion channel, 7)
- Pik3cd (phosphatidylinositol-4,5-bisphosphate 3-kinase catalytic subunit delta)
- Pirb (paired Ig-like receptor B)
- Pkn1 (protein kinase N1)
- Pmaip1 (phorbol-12-myristate-13-acetate-induced protein 1)
- Ppp2ca (protein phosphatase 2 (formerly 2A), catalytic subunit, alpha isoform)
- Ppp2r1a (protein phosphatase 2, regulatory subunit A, alpha)
- Ppp2r3c (protein phosphatase 2, regulatory subunit B'', gamma)
- Ppp3cb (protein phosphatase 3, catalytic subunit, beta isoform)
- Rag1 (recombination activating 1)
- Rc3h1 (RING CCCH (C3H) domains 1)
- Rc3h2 (ring finger and CCCH-type zinc finger domains 2)
- Ripk3 (receptor-interacting serine-threonine kinase 3)
- Rps6 (ribosomal protein S6)
- Sh2b2 (SH2B adaptor protein 2)
- Sit1 (suppression inducing transmembrane adaptor 1)
- Siva1 (SIVA1, apoptosis-inducing factor)
- Slc39a3 (solute carrier family 39 (zinc transporter), member 3)
- Slc46a2 (solute carrier family 46, member 2)
- Stat5a (signal transducer and activator of transcription 5A)
- Stat5b (signal transducer and activator of transcription 5B)
- Tcirg1 (T cell, immune regulator 1, ATPase, H+ transporting, lysosomal V0 protein A3)
- Tgfb1 (transforming growth factor, beta 1)
- Tnfaip3 (tumor necrosis factor, alpha-induced protein 3)
- Tnfrsf13b (tumor necrosis factor receptor superfamily, member 13b)
- Tnfrsf13c (tumor necrosis factor receptor superfamily, member 13c)
- Traf3ip2 (TRAF3 interacting protein 2)
- Zc3h8 (zinc finger CCCH type containing 8)

Identifier: GO:0002260
Parent terms: is a leukocyte homeostasis
Child terms with annotated genes: B cell homeostasis (37); T cell homeostasis (44)
